Organism: Homo sapiens
Source: Harmonizome dataset Pathway Commons Protein-Protein Interactions
Set type: interacting protein
Association: protein-protein associations from low-throughput or high-throughput protein-protein interaction data
Measurement: association by data aggregation

Genes (3):
- ELOB (elongin B)
- ELOC (elongin C)
- PTEN (phosphatase and tensin homolog)

Set: TCEB3C
transcription elongation factor B polypeptide 3C (elongin A3). The SIII (or elongin) transcription elongation factor complex stimulates the rate of transcription elongation by RNA polymerase II by suppressing the transient pausing of the polymerase at many sites along the DNA template. This complex is a heterotrimer, composed of the transcriptionally active subunit A, A2 or A3 (or elongin A, A2 or A3) and two regulatory subunits, B and C (or elongin B and C). This gene encodes subunit A3. A3 and A are ubiquitously expressed, whereas A2 is specifically expressed in the testis. [provided by RefSeq, Mar 2010] (NCBI Entrez Gene Database, 162699)
Link: http://www.ncbi.nlm.nih.gov/gene/162699
